# dynein heavy chain binding

Organism: Gallus gallus
Source: Gene Ontology annotations
Aspect: molecular function
Evidence codes: IBA biological aspect of ancestor; IEA electronic annotation

Binding to a heavy chain of the dynein complex.

Genes annotated directly (4):
- DNAL1 (dynein axonemal light chain 1): enables, IBA; IEA
- DNALI1 (dynein axonemal light intermediate chain 1): enables, IBA; IEA
- WDR60 (WD repeat domain 60): enables, IEA
- DYNC1LI1 (dynein cytoplasmic 1 light intermediate chain 1): enables, IBA; IEA

Genes annotated directly: enables, IBA (10):
DNAI1 DNAI2 DYNC1I1 DYNC1I2 DYNC1LI2 LOC107053365 LOC776720 WDR34 WDR63 WDR78

Identifier: GO:0045504
Parent terms: is a protein binding
